microtubule nucleator activity (GO:0140490)
Mus musculus, miEAA, GO Annotations indirect mature

microRNAs (3):
mmu-miR-223-3p mmu-miR-24-3p mmu-miR-34b-5p
